Organism: Danio rerio
Source: FishEnrichr library Phenotype GeneRIF Predicted zscore
Set type: genes predicted for the term from their co-expression with genes already linked to it

Genes (78):
- cfap53 (cilia and flagella associated protein 53)
- esco2 (establishment of sister chromatid cohesion N-acetyltransferase 2)
- guca1c (guanylate cyclase activator 1C)
- foxj1a (forkhead box J1a)
- sycp1 (synaptonemal complex protein 1)
- ahi1 (Abelson helper integration site 1)
- ift56 (intraflagellar transport 56)
- pak4 (p21 protein (Cdc42/Rac)-activated kinase 4)
- hs3st3l (heparan sulfate (glucosamine) 3-O-sulfotransferase 3-like)
- thrb (thyroid hormone receptor beta)
- rhol (rhodopsin, like)
- cdh1 (cadherin 1, type 1, E-cadherin (epithelial))
- six7 (SIX homeobox 7)
- ndrg1b (N-myc downstream regulated 1b)
- aldh1a2 (aldehyde dehydrogenase 1 family, member A2)
- aspm (assembly factor for spindle microtubules)
- gatd3l (glutamine amidotransferase class 1 domain containing 3, like)
- guca1ab.1 (guanylate cyclase activator 1Ab.1)
- pax6b (paired box 6b)
- rho (rhodopsin)
- gsdf (gonadal somatic cell derived factor)
- cdc14aa (cell division cycle 14Aa)
- cep72 (centrosomal protein 72)
- inaa (internexin neuronal intermediate filament protein, alpha a)
- hmmr (hyaluronan mediated motility receptor)
- ruvbl2 (RuvB-like AAA ATPase 2)
- unc119a1 (unc-119 lipid binding chaperone a1)
- aurka (aurora kinase A)
- gja10b (gap junction protein alpha 10 b)
- crb1 (crumbs cell polarity complex component 1)
- sema6d (semaphorin 6D)
- sox19b (SRY-box transcription factor 19b)
- cep290 (centrosomal protein 290)
- daw1 (dynein assembly factor with WD repeats 1)
- slc2a10 (solute carrier family 2 member 10)
- mylipa (myosin regulatory light chain interacting protein a)
- cdkl1 (cyclin dependent kinase like 1 (CDC2 related kinase))
- uhrf1 (ubiquitin-like with PHD and ring finger domains 1)
- drc4 (dynein regulatory complex subunit 4)
- gjd2b (gap junction protein delta 2b)
- racgap1 (Rac GTPase activating protein 1)
- tnpo2a (transportin 2a)
- chrna6 (cholinergic receptor, nicotinic, alpha 6)
- plk1 (polo-like kinase 1 (Drosophila))
- irag2 (inositol 1,4,5-triphosphate receptor associated 2)
- nus1 (NUS1 dehydrodolichyl diphosphate synthase subunit)
- sass6 (SAS-6 centriolar assembly protein)
- opn1lw1 (opsin 1 (cone pigments), long-wave-sensitive, 1)
- brca2 (BRCA2 DNA repair associated)
- camk1gb (calcium/calmodulin dependent protein kinase IGb)
- ncapd2 (non-SMC condensin I complex, subunit D2)
- nme2a (NME/NM23 nucleoside diphosphate kinase 2a)
- dtl (denticleless E3 ubiquitin protein ligase adapter)
- prnpa (prion protein a (Kanno blood group))
- bbs1 (Bardet-Biedl syndrome 1)
- rbp3 (retinol binding protein 3)
- grifin (galectin-related inter-fiber protein)
- elavl2 (ELAV like RNA binding protein 2)
- opn1sw2 (opsin 1 (cone pigments), short-wave-sensitive 2)
- caprin2 (caprin family member 2)
- top2a (DNA topoisomerase II alpha)
- itgb8 (integrin subunit beta 8)
- nusap1 (nucleolar and spindle associated protein 1)
- slc25a25a (solute carrier family 25 member 25a)
- stk36 (serine/threonine kinase 36 (fused homolog, Drosophila))
- jmjd6 (jumonji domain containing 6, arginine demethylase and lysine hydroxylase)
- inab (internexin neuronal intermediate filament protein, alpha b)
- vsx1 (visual system homeobox 1 homolog, chx10-like)
- piwil1 (piwi-like RNA-mediated gene silencing 1)
- dmrt1 (doublesex and mab-3 related transcription factor 1)
- buc (bucky ball)
- elovl4b (ELOVL fatty acid elongase 4b)
- kif11 (kinesin family member 11)
- nrl (neural retina leucine zipper)
- gnb5b (G protein subunit beta 5b)
- ahctf1 (AT-hook containing transcription factor 1)
- opn4.1 (opsin 4.1)
- six3b (SIX homeobox 3b)

Gene list: photoreceptor cell differentiation
